D-glyceric aciduria
Homo sapiens, Rat Genome Database disease ontology annotations

An inherited metabolic disorder characterized by impaired serine and fructose metabolism resulting in elevated excretion of D-glyceric acid that has material basis in homozygous or compound heterozygous mutation in the GLYCTK gene on chromosome 3p21.2.

Identifier: DOID:0111626
Synonyms: deficiency of glycerate kinase; D-glycerate kinase deficiency; D-Glyceric Acidemia; D-Glycericacidemia; glycerate kinase deficiency; GLYCTK-RELATED CONDITION
Parent terms: is a autosomal recessive disease; is a carbohydrate metabolic disorder
Evidence codes: EXP inferred from experiment; IAGP association of genotype and phenotype

Genes annotated directly (1):
- GLYCTK (glycerate kinase): EXP from CTD; IAGP from ClinVar; IAGP from OMIM; 3 more
